mantle zone of r8Ve
Mus musculus (genes given as human orthologs), Harmonizome dataset Allen Brain Atlas Adult Mouse Brain Tissue Gene Expression Profiles

Set type: tissue
Association: gene-tissue associations by differential expression of gene across tissues
Measurement: gene expression by in situ hybridization

High expression (191):
ZKSCAN2, UQCC6, NRL, ASB12, OLR1, MGRN1, CAPN7, TAS2R46, HOXA2, APOA5, ING1, TCIRG1, KCNJ11, LSP1, CAMTA1, ZIC3, LOC100129361, ADAM32, IL17D, CBLIF, PCDHB2, CREB3L2, PAX8, CACNA2D4, HOXA5,
RGS10, MIER3, SPATA22, STK4, GLIPR2, TCAF2, HOXB5, URGCP, CHRNB1, TSC1, NDUFS1, SDR16C5, FUCA1, STAB2, F2RL2, ATG14, OR51T1, ASAH1, NAT9, SUPT16H, TSPO, PAX7, ITPKB, SHC4, CORO6,
PKD1L3, DNTTIP2, TIMM17A, TTC33, PLEKHN1, PIGQ, TAAR9, EBF3, CLN8, ITPR2, TAF15, OSBPL1A, AK8, TYMS, RNF168, RNF4, MRPS6, GPX5, FOXI2, HOXC4, UGT2A3, USP31, TMEM252, ATP6V0E2, SHLD2,
TMEM208, RMDN3, ZBTB49, SLC25A40, CHID1, ANGPTL6, ACBD3, KBTBD3, DNTTIP1, HOXB2, LIAT1, UPP1, KIAA2013, C9orf50, KCNA7, IDO1, ALMS1, GALNT12, KRT5, DPP9, IGSF23, TLR5, SPZ1, ARHGEF10L, PROX2,
NOD1, OTX2, PTPRC, CTSB, RBP3, KLF1, ADAMTS5, LRRC3C, SALL3, DNAJC9, PAIP1, CBY2, ASPG, PRKAR1A, RNF157, ZNF518A, PPHLN1, LLGL1, TMCO5A, FOXD2, SLC6A16, DMXL1, MSGN1, MVB12B, RUSF1,
SKA1, SLC22A17, KLHDC2, RAB32, YWHAZ, DHDDS, STAT5A, MTUS2, CFDP1, PRDX5, SCRN2, ALDH1A2, HOXC5, CFAP36, UBE2R2, PSMD7, XIAP, CST3, CCDC174, ATP9A, MMP2, PKN3, CCDC42, TSPYL4, VDAC1,
CDK10, OR52J3, USP33, ATP13A2, BICDL1, POGLUT1, CREB3L1, PIGX, SARS1, CALU, STPG3, PLEKHM2, MPP1, MAP2K7, SLC39A6, UBL3, DNAJC13, SH2D4A, UQCRFS1, DDX17, MRRF, MPZ, MED30, THOC7, ARHGAP29,
GFUS, INTS11, FOXO4, TMEM202, PGP, NEK4, KCNJ1, CTSK, KMT2A, CUL4B, DEF6, GHRH, LPCAT2, TRIM60, SIPA1L2, FOLR1

Low expression (281):
HBS1L, DYNC1LI1, RFC3, FMO2, FGF3, OPLAH, ENOX1, LIF, BACE2, EXOSC7, TBC1D13, SNTG2, CCNB1, SETDB2, SELENOK, EFCAB5, WDR5, CCNB2, DDB2, STRC, PRR12, PLPPR5, SLC15A2, ROPN1L, ATP11B,
CORT, SETD4, CDC42EP2, PTGER2, TGFBR1, DCAF12, RAB24, PRKCZ, ATG13, ZBTB2, CRY2, SMPD4, SSR3, VMA22, NCK2, MTERF4, NRAP, POGLUT2, COMT, B3GALNT1, LIX1, NR3C1, KANSL1, TMBIM6, FANCI,
TBCK, TRAFD1, TRMT10C, LLGL2, TXNDC11, AFM, ARID1B, USE1, RNASEK, OR2T8, NPEPPS, ERCC8, PUM1, FGF16, DHFR, RGS14, MAS1, TBC1D32, ZNF410, MIS12, LMBR1, DHX30, MTMR9, LTF, UBE2H,
SLC6A3, PECR, RCHY1, FLAD1, MN1, GPS1, EIF2S1, CYC1, GCNT1, RNF121, GPR4, OR10P1, MACIR, TRIM47, SPCS1, EGFL7, TWSG1, PELI1, RTL6, COG2, DCXR, ATAD1, CDPF1, GTF2H1, OR8D4,
UBE2A, NXT1, ABHD16A, BCL2L14, HSD17B10, FAM180A, ZFP42, NSF, CINP, SLC25A43, SFXN2, MTMR10, PRSS45P, TXNRD2, MATN4, ASGR2, NEDD8, BORCS5, ZDHHC4, TOMM6, WWP2, NANOG, DCTN6, MYNN, FANK1,
PEX3, VPS52, TNFRSF17, FBXO8, ALDH18A1, SENP6, TAGAP, FCRLA, EIF3M, EXOSC10, PKM, PSMD3, GMEB1, TUBG2, PANK1, ST6GAL2, XYLT2, NME7, VWA5B1, MIOS, CYP17A1, ZBTB14, POC1A, CLEC1B, KISS1,
VKORC1, ZNF286A, OVCH2, GAMT, ANGEL2, MYG1, FIS1, ZNF648, KLK12, CRIPTO, ACER3, TRPT1, IKZF4, PIK3C2G, GNG4, FERMT1, MICAL1, MICAL2, LDHC, ERP44, VTI1B, IFT38, AIRIM, MTFR1L, MED29,
GJB4, ACAD10, CDHR2, SELENOW, CYTH2, CA4, CORO1A, MCRIP1, ATPSCKMT, FCER1A, RCC1, CPA3, RTN4RL1, ADNP2, SYDE2, RPS21, HERC1, CMKLR2, MYPN, INCA1, CCR6, MPO, CBFA2T3, MED27, SRPK3,
FKBP3, CRADD, STAT5B, LENEP, VPS26A, EHD2, YIPF5, BRDT, SERINC4, BTN1A1, ANAPC4, PDILT, AMACR, SLC38A7, RNASE2, SERPINA1, FBXO45, GNAT2, GALNT18, GUCY2F, ARCN1, SOX9, LECT2, DNAJB13, TMEM161B,
IL4, ZNF644, ORC5, RPL3L, STAT6, CRTC2, SCP2D1, KBTBD4, USP16, KCNK10, SUPT5H, PAFAH1B2, HOOK1, POLR1F, RSBN1, FERMT2, CHSY1, AADAC, TRPS1, HOMER2, C11orf96, OR13C8, YJU2, UPB1, PRKRIP1,
P4HA1, MATN1, BROX, NANS, GPR50, PHTF2, DNAJC4, CYBB, GUF1, KRAS, SLTM, SLC36A2, PROC, DAB1, PDIA2, PDCD1, CAAP1, IL18BP, SH3YL1, DNAJB11, SPINK1, DOLPP1, TMEM40, PLOD2, DERA,
SLC44A5, BLK, RAD54L, PUS10, REEP3, PUSL1
